# BL9016 (SP3)

Organism: Homo sapiens
Source: Harmonizome dataset NURSA Protein Complexes
Set type: protein complex
Association: protein-protein complex associations by identification of protein in complex recovered using IP-MS
Measurement: protein complex by immuno-precipitation followed by mass spectrometry

Genes (70):
ACTL6A, B3GLCT, BPIFB4, BYSL, CCDC86, CDC5L, CLINT1, DDX5, DLAT, DSP, EEF1A2, EEF1G, EXOSC4, FLNA, GABRR1, GCN1, HNRNPM, HNRNPR, HNRNPU, HNRNPUL2, HSP90AA1, HSP90AB1, HSPA1B, HSPA1L, HSPA2,
HSPA5, HSPA6, HSPA8, HSPA9, HSPB1, ILF2, ILF3, LCN1, LMNA, LRRTM2, MAD1L1, NAV2, NPM1, NUCLEOLIN, NUMA1, PCMT1, PKD1L1, PKM, PPP1CB, PROP1, RBBP7, RPL11, RPL13, RPL4, RPL8,
RPLP0, RPLP2, RPS3, RUVBL2, SF3A1, SFPQ, SP1, SP3, TOP2A, TRIP13, TTN, TUBA3E, TUBB, TUBB2A, TUBB4B, UBQLN1, XRCC6, ZFR, ZNF318, ZNF383
